Organism: Homo sapiens
Source: miEAA, NPInter mature

microRNAs (23):
- hsa-miR-3064-3p
- hsa-miR-125a-3p
- hsa-miR-139-3p
- hsa-miR-668-3p
- hsa-miR-185-3p
- hsa-miR-181b-3p
- hsa-miR-130a-3p
- hsa-miR-217-5p
- hsa-miR-125b-5p
- hsa-miR-149-3p
- hsa-miR-103a-2-5p
- hsa-miR-874-3p
- hsa-miR-34c-5p
- hsa-miR-193b-3p
- hsa-miR-491-3p
- hsa-miR-3129-5p
- hsa-miR-96-5p
- hsa-miR-296-3p
- hsa-miR-199b-5p
- hsa-miR-199a-5p
- hsa-miR-382-5p
- hsa-miR-4319
- hsa-miR-4262

microRNA set: ZSWIM8
